# phospholipid scramblase activity

Organism: Gallus gallus
Source: Gene Ontology annotations
Aspect: molecular function
Evidence codes: IBA biological aspect of ancestor; IDA direct assay; IEA electronic annotation; ISS sequence or structural similarity

Catalysis of the movement of phospholipids from one membrane bilayer leaflet to the other, by an ATP-independent mechanism.

Genes annotated directly (6):
- CLPTM1L (CLPTM1 like): enables, IEA; ISS
- LOC107055991 (autophagy-related protein 9A-like): enables, IBA
- PLSCR1 (phospholipid scramblase 1): enables, IEA; IBA
- PLSCR5 (phospholipid scramblase family member 5): enables, IEA; IBA
- TMEM41B (transmembrane protein 41B): enables, ISS (has input 1,2-diacyl-sn-glycero-3-phosphocholine; has input 1,2-diacyl-sn-glycero-3-phosphoethanolamine zwitterion; positively regulates autophagosome assembly; part of phospholipid translocation); ISS (has input 1,2-diacyl-sn-glycero-3-phosphocholine; part of phospholipid translocation; occurs in endoplasmic reticulum membrane; occurs in endomembrane system); ISS (part of phospholipid translocation; has input 1,2-diacyl-sn-glycero-3-phosphocholine; has input 3-sn-phosphatidyl-L-serine(1-); has input 1,2-diacyl-sn-glycero-3-phosphoethanolamine zwitterion; has input cholesterol)
- TMEM63B (transmembrane protein 63B): enables, IDA PMID:39716028; IEA

Genes annotated directly: enables, IBA; IEA (6):
- ANO3 (anoctamin 3)
- ANO4 (anoctamin 4)
- ANO6 (anoctamin 6)
- ANO9 (anoctamin 9)
- ATG9A (autophagy related 9A)
- VMP1 (vacuole membrane protein 1)

Genes annotated directly: enables, IEA (4):
- SERINC3 (serine incorporator 3)
- VDAC2 (voltage dependent anion channel 2)
- SERINC2 (serine incorporator 2)
- XKR8 (XK related 8)

Identifier: GO:0017128
Parent terms: is a intramembrane lipid carrier activity
